# extraglomerular mesangium

Organism: Mus musculus
Source: Alliance of Genome Resources curated wild-type expression
Aspect: anatomical structure

Genes expressed here (6):
- Actc1 (actin, alpha, cardiac muscle 1): (TS28, RNA in situ); (TS26, RNA in situ)
- Des (desmin): (TS28, immunohistochemistry) PMID:18618131
- Pdgfrb (platelet derived growth factor receptor, beta polypeptide): (TS28, RNA in situ) PMID:35037469
- Ptger2 (prostaglandin E receptor 2 (subtype EP2)): (TS28, RNA in situ) PMID:35037469
- Ptger4 (prostaglandin E receptor 4 (subtype EP4)): (TS28, RNA in situ) PMID:35037469
- Slc12a2 (solute carrier family 12, member 2): (TS26, RNA in situ); (TS27, RNA in situ) PMID:16814616

Identifier: EMAPA:28278
Parent terms: is a mesangium; part of mature renal corpuscle; part of juxtaglomerular complex
